GO term: translation at postsynapse
Species: Mus musculus
Database: Gene Ontology annotations
Description: Translation that occurs at the postsynapse.
Identifier: GO:0140242
Parent terms: is a translation at synapse
Aspect: biological process
Evidence codes: EXP inferred from experiment; IDA direct assay; IEA electronic annotation; ISO sequence orthology; NAS non-traceable author statement

Genes annotated directly (48):
- Eef2 (eukaryotic translation elongation factor 2): involved in, ISO; IEA
- Rpl10 (ribosomal protein L10): involved in, NAS PMID:16452087
- Rpl10a (ribosomal protein L10A): involved in, NAS PMID:16452087
- Rpl12 (ribosomal protein L12): involved in, NAS PMID:25211037
- Rpl13 (ribosomal protein L13): involved in, NAS PMID:25211037
- Rpl13a (ribosomal protein L13A): involved in, NAS PMID:25211037
- Rpl14 (ribosomal protein L14): involved in, NAS PMID:25211037
- Rpl15 (ribosomal protein L15): involved in, NAS PMID:25211037
- Rpl17 (ribosomal protein L17): involved in, NAS PMID:25211037
- Rpl22 (ribosomal protein L22): involved in, NAS PMID:25211037
- Rpl23 (ribosomal protein L23): involved in, NAS PMID:25211037
- Rpl23a (ribosomal protein L23A): involved in, NAS PMID:25211037
- Rpl24 (ribosomal protein L24): involved in, NAS PMID:16452087
- Rpl26 (ribosomal protein L26): involved in, NAS PMID:25211037
- Rpl27 (ribosomal protein L27): involved in, NAS PMID:25211037
- Rpl27a (ribosomal protein L27A): involved in, NAS PMID:25211037
- Rpl28 (ribosomal protein L28): involved in, NAS PMID:25211037
- Rpl29 (ribosomal protein L29): involved in, NAS PMID:16452087
- Rpl32 (ribosomal protein L32): involved in, NAS PMID:25211037
- Rpl34 (ribosomal protein L34): involved in, NAS PMID:25211037
- Rpl35 (ribosomal protein L35): involved in, NAS PMID:25211037
- Rpl35a (ribosomal protein L35A): involved in, NAS PMID:25211037
- Rpl36 (ribosomal protein L36): involved in, NAS PMID:16452087
- Rpl36a (ribosomal protein L36A): involved in, NAS PMID:25211037
- Rpl37 (ribosomal protein L37): involved in, NAS PMID:16452087
- Rpl37a (ribosomal protein L37a): involved in, NAS PMID:25211037
- Rpl38 (ribosomal protein L38): involved in, NAS PMID:16452087
- Rpl4 (ribosomal protein L4): involved in, NAS PMID:16452087
- Rpl5 (ribosomal protein L5): involved in, NAS PMID:16635246
- Rpl6 (ribosomal protein L6): involved in, NAS PMID:16635246
- Rpl7 (ribosomal protein L7): involved in, NAS PMID:16452087
- Rpl7a (ribosomal protein L7A): involved in, NAS PMID:16452087
- Rpl8 (ribosomal protein L8): involved in, NAS PMID:16452087
- Rpl9 (ribosomal protein L9): involved in, NAS PMID:16452087
- Rplp2 (ribosomal protein lateral stalk subunit P2): involved in, NAS PMID:16452087
- Rps10 (ribosomal protein S10): involved in, NAS PMID:25211037
- Rps11 (ribosomal protein S11): involved in, NAS PMID:25211037
- Rps12 (ribosomal protein S12): involved in, NAS PMID:25211037
- Rps14 (ribosomal protein S14): involved in, NAS PMID:25211037
- Rps15a (ribosomal protein S15A): involved in, NAS PMID:25211037
- Rps16 (ribosomal protein S16): involved in, NAS PMID:25211037
- Rps24 (ribosomal protein S24): involved in, NAS PMID:25211037
- Rps26 (ribosomal protein S26): involved in, NAS PMID:25211037
- Rps27 (ribosomal protein S27): involved in, EXP (occurs in cerebral cortex) PMID:23071613; IDA (occurs in cerebral cortex) PMID:23071613; NAS (occurs in cerebral cortex) PMID:23071613
- Rps27a (ribosomal protein S27A): involved in, NAS PMID:25211037
- Rps28 (ribosomal protein S28): involved in, NAS PMID:25211037
- Rps5 (ribosomal protein S5): involved in, NAS PMID:25211037
- Uba52 (ubiquitin A-52 residue ribosomal protein fusion product 1): involved in, NAS PMID:16452087
